# Tachykinin receptors (TACR)

Organism: Homo sapiens
Source: HGNC gene groups

There are three known mammalian tachykinin receptors. All are members of the 7 transmembrane G-protein coupled receptor family and induce the activation of phospholipase C, producing inositol triphosphate (so called G q-coupled).

Members (3):
- TACR1 (tachykinin receptor 1)
- TACR2 (tachykinin receptor 2)
- TACR3 (tachykinin receptor 3)

Identifier: HGNC group 258
Parent terms: subgroup of Peptide receptors
